Organism: Gallus gallus
Source: Gene Ontology annotations
Aspect: cellular component
Evidence codes: IBA biological aspect of ancestor

Genes annotated directly (3):
- PROM1 (prominin 1): is active in, IBA
- PROM1L (prominin 2): is active in, IBA
- PROM2 (prominin 2): is active in, IBA

GO term: prominosome
An extracellular membrane-bounded vesicle that contains prominin proteins (in mouse Prom1/CD33 or Prom2) and are found in body fluids including ventricular fluid, saliva, urine and seminal fluid. In the ventricular fluid of the developing mouse brain two major classes of these particles have been observed (P2 particles of 500-1000 nm and P4 particles of 50-80 nm) which likely originate from microvilli, primary cilia and/or the midbody of neuroepithelial cells. The physiological role is not known.
Identifier: GO:0071914
Synonyms: prominin-containing extracellular membrane vesicle
Parent terms: is a extracellular vesicle
